# decreased susceptibility to Flaviviridae infection

Organism: Mus musculus
Source: Mouse Genome Informatics, Mammalian Phenotype annotations of single-gene genotypes

decrease in the likelihood that an organism will develop ill effects from infection with a Flaviviridae virus or from components of or toxins produced by a Flaviviridae virus

Genes whose perturbation gives this phenotype (1):
- Mmp9 (matrix metallopeptidase 9): Mmp9<tm1Tvu>/Mmp9<tm1Tvu> PMID:18632868

Identifier: MP:0020944
Synonyms: resistance to Flaviviridae viral infection
Parent terms: is a decreased susceptibility to Riboviria infection; is a abnormal susceptibility to Flaviviridae infection
Child terms with annotated genes: decreased susceptibility to Flaviviridae infection induced morbidity/mortality (1)
